Relations of Homo sapiens REV3L in curated interaction databases, through Pathway Commons

REV3L interacts with APP (IntAct) [PMID 31413325, 35914814]; CCND1 (IntAct/BioGRID) [PMID 26496610]; CHEK2 (BioGRID) [PMID 18622427]; DVL2 (BioGRID) [PMID 34299191]; H1-1 (IntAct/BioGRID) [PMID 30021884]; H1-2 (IntAct/BioGRID) [PMID 30021884]; H1-5 (IntAct/BioGRID) [PMID 30021884]; H3-3A (IntAct) [PMID 30021884]; H3-3B (IntAct) [PMID 30021884]; HDAC4 (BioGRID/HPRD) [PMID 15964851]; MAD2L1 (BIND/BioGRID) [PMID 10660610, 20088965]; MAD2L2 (BIND/IntAct/BioGRID/HPRD) [PMID 10660610, 11485998, 20054135, 20088965, 20164194, 21926160 and 8 more]; MEF2A (IntAct/BioGRID) [PMID 25609649]; NR3C1 (BioGRID) [PMID 31182584]; PMS1 (BioGRID) [PMID 17148452]; POLD2 (IntAct/BioGRID) [PMID 28514442, 33961781]; POLH (IntAct) [PMID 22828282]; REV1 (IntAct/BioGRID/HPRD) [PMID 15189446, 20164194, 21926160, 22828282, 30111544]; RNF123 (BioGRID) [PMID 29676528]; RPL14 (BioGRID) [PMID 26344197]; SCAI (BioGRID) [PMID 28700933]; SLTM (IntAct/BioGRID) [PMID 30021884]; SLX4 (BioGRID) [PMID 37071664]; SMARCA2 (BioGRID) [PMID 31753913]; STK17B (IntAct/BioGRID) [PMID 26496610].
REV3L interacts with TERF2 (BioGRID) [PMID 20811636]; TNIP2 (BioGRID) [PMID 27609421]; TOP3B (BioGRID) [PMID 35748872]; VIRMA (BioGRID) [PMID 29507755]; WDR4 (IntAct) [PMID 35914814].
REV3L is affected by tetra-mu3-sulfido-tetrairon (IntAct) [PMID 14681455, 23143872, 24449906, 31410467].
REV3L is in a complex with MAD2L2 (IntAct/CORUM) [PMID 14681455, 23143872, 24449906, 31410467]; POLD2 (IntAct) [PMID 14681455, 23143872, 24449906, 31410467]; POLD3 (IntAct) [PMID 14681455, 23143872, 24449906, 31410467]; POLK (CORUM) [PMID 23143872]; REV1 (CORUM) [PMID 23143872].